Organism: Homo sapiens
Source: miEAA, miRPathDB GO Biological process mature

microRNAs (25):
- hsa-miR-106a-5p
- hsa-miR-125a-5p
- hsa-miR-126-3p
- hsa-miR-130a-3p
- hsa-miR-138-5p
- hsa-miR-143-3p
- hsa-miR-146a-5p
- hsa-miR-146b-5p
- hsa-miR-1471
- hsa-miR-153-3p
- hsa-miR-155-5p
- hsa-miR-200a-3p
- hsa-miR-206
- hsa-miR-21-5p
- hsa-miR-22-3p
- hsa-miR-223-3p
- hsa-miR-23a-3p
- hsa-miR-26a-5p
- hsa-miR-29a-3p
- hsa-miR-3191-5p
- hsa-miR-33a-5p
- hsa-miR-33b-5p
- hsa-miR-34a-5p
- hsa-miR-451a
- hsa-miR-668-3p

microRNA set: response to lipopolysaccharide
